Organism: Mus musculus
Source: RegNetwork

Targets (457):
P4ha2, Psg27, Prlr, Lyzl6, Adam9, Fndc5, Glis1, Foxo4, Fst, Hesx1, Pcdhac1, Pcdha11, Bysl, Epb41l1, Lcn3, Ppp4r3a, Gsk3b, Uxt, Apc2, Epas1, App, Dtna, Lrch4, Slc41a1, Lclat1,
Taf3, Nfib, Cyld, Por, Nfatc4, Ralgps2, Grxcr2, Psmd3, Krt27, Ptprk, Mgat1, Rhoa, Phlpp2, Rere, Msra, Ank2, Pcp4l1, Zfp142, Gad2, Vezf1, Retreg3, Eda, Anxa2, Emc10, Pcdha6,
4933413J09Rik, Asph, Ms4a3, Gpr162, Kif1b, Pth, Elp4, Pitpnc1, Syn2, Cryl1, Kdm3b, Rabac1, BC067074, Btg2, Ncoa5, Kif3c, Lpcat3, Ago1, Serf2, Slc30a3, Exosc7, Arhgap31, Mapre2, Hic2, Klhl29,
Apba1, Rgs9bp, Coro2b, Mapk6, Sez6l2, Tanc2, Hpcal4, Dtx3, Chmp7, Mief1, Mup5, Tnrc6b, Zbtb20, Cnot3, Dnm3, Chl1, Alpl, Mup3, Itsn1, Itm2b, Rnf26, Bsn, Atxn7l3, Mat2a, Btk,
Nucb2, Hipk1, AI593442, Zdhhc17, Dclk1, Bag1, Cry1, Elmo2, Ntrk2, Isoc1, Slc29a3, Bcat1, Phldb1, Pik3r1, Cdc42, Rbm33, Mta3, Efnb1, Mylk, Glod5, Kcnd3, Vpreb3, Ip6k1, Rab14, Tssk4,
Brpf3, Dyrk1b, Sh2d2a, Slc36a3, Kpna6, Chd3, Ovol1, Prr14l, Commd7, Xpr1, Gigyf1, Prtg, Slc35a4, Mapk14, Sorcs1, Cntd1, Galnt5, Klk5, Zfp113, Calcoco1, Crtap, Speer4d, Nfat5, Fam184a, Nol4l,
Magi2, Smpd3, Tjp1, Pde10a, Rcor1, Tenm4, Mex3a, Rtn3, Creld1, Tmem176b, Pcdha7, Gata6, Ftdc1, Fgf18, Slc37a2, Arhgap39, Pcdha2, Camk2d, Mup20, Rnf122, Smap2, Tmod2, Zfp952, Nrxn3, Kcnip1,
Atp5f1b, Cnih2, Pcdh10, Cd207, Ric8b, Larp1, Rae1, Atp11b, 1700019A02Rik, Atxn1, Pcnx1, Pbx2, Trim44, Cpne6, Lhx2, Zfp385a, Miip, Sv2a, Ctla4, Adam22, Tesk2, Prrt2, Sptbn4, Ak2, Fbxl20,
Oxct1, Sec31b, Parpbp, Slc22a23, Fmn1, Med1, Entrep2, Krtap13-1, Sf1, Bcl2l14, Adgrb1, Tfcp2l1, Kcnc1, Tcf12, Zfp282, Ciart, Chst11, Sidt2, Cacnb4, Pbx1, Aip, Crtac1, Dhx40, Atp6v1f, Cd44,
Carmil3, Atxn1l, Vamp1, Rab13, Pcdha9, Akap6, Prkacb, Igf1r, Robo2, Klf3, Stx1b, Apobec4, Bicd2, Med13l, Nr1d1, Zbtb34, Eya3, Pcdha10, Adgrl1, Gabarap, Lrp10, Mecp2, Ece2, AW554918, Zfp354a,
Rgs7, Arid1a, Dnah2, Kdm6b, Dynll2, Prrg3, Nmnat2, Phyhip, Pcdha1, Cxcl10, Sugp2, Kcnj10, Zmym3, Pak6, Slc39a9, Fosl2, Phc3, Map4, Pcdha5, Cbx5, Ccdc60, Sh3rf1, Scgb2b2, Clvs1, Pcnx3,
Rprd2, Adam10, Psg23, Luzp1, Selenoo, Arhgef9, Dlg2, Prkar2a, Btnl2, Igf2r, Nrsn1, Rock2, Luc7l3, Cbfa2t3, Ppp6r1, Cxcl12, Csnk1g1, Grin2b, Yipf3, Pcdha12, Ephb2, Zc3hav1l, Acvr2b, Defb20, Ssbp2,
Pcdh9, Zbtb8a, Fam53b, Kcnc2, Ankrd52, Fgf14, Mob1b, Gap43, Slc4a8, Ptpre, Lmcd1, Yeats4, Rad54l2, Krt71, D5Ertd579e, Abpb, Tead1, Asb1, Gdf5, E330013P04Rik, Psg19, Pcna, Pcdha3, Plekha6, Mid2,
Aamp, Bptf, Vegfa, Mpp2, Phf8, Dtd2, Tnp1, Rbm14, Kcnk12, Mup4, Pcdha8, Anks1, Wfdc3, Myo9a, Adcy6, Sox13, G6pc1, Zc3h11a, Cadm4, Wrn, Neurod2, Dock5, Prr9, Slc9a9, Tmod4,
Tbc1d30, H3f3a, Bmf, Atp1a3, Ankfy1, Ranbp10, Nfatc3, Sel1l3, L1cam, Nckap1l, Brd8dc, Ddx41, Stmn1, Rab11fip4, Rreb1, Lif, Adrb2, Iqsec2, Slc16a2, Arcn1, Kdm2a, Hmga2, Gpr137, Ap1g1, Tmcc1,
Mob3b, Srcap, Adcyap1r1, Ca10, Slc16a10, Ubn1, Pak5, Tmem176a, Clec4f, Polr2c, Zfp704, Rbm27, Tmed5, Hif3a, Tspan7, Cnot6, Nfs1, Lsm3, Slc24a2, Ccbe1, Gucy2f, Cplx3, Smg7, D430041D05Rik, Gcnt1,
Synm, Srrm4, Pcdhac2, Ctdspl2, Speer4a1, Unc5c, Prg2, Tgfbr1, Ralgapb, Fam131b, Fcer2a, Rit2, Rnf24, Brk1, Magi1, Ctnnb1, C2cd2l, Siglec1, Spmap2, Astn2, Dennd11, Ark2n, Flot2, Hnrnpul1, Tmem260,
Pcdha4, Arhgap26, Atxn7l1, Apoa2, Plxna4, Ptms, Sgms1, Hmg20a, Abcf2, Pcyt1b, Abhd17a, Tmem147, Spen, Myo1c, Mtmr4, Rapgef3, Ptprg, Cnot9, Adamts19, Rbfox2, Rhot1, Prx, BC057079, Phf7, Fndc3b,
Rrm1, Ank3, Csnk1d, B3gnt8, Pakap, Kcna1, Foxo6

Regulator: mmu-miR-185-5p
